Organism: Homo sapiens
Source: Harmonizome
Sets of genes/proteins extracted from pathway figures in research publications using optical character recognition, updated for 2024

PMC1885990__F1: CDK4, E2F4, HDAC1, SUV39H1
  Scheme depicting a molecular pathway by which cell-cycle-related molecules promote cell death in neurons in development and disease (Pathway Figure Optical Character Recognition, )
PMC10976710__F4: CD44, IL6, MTOR
  Molecular connection between the mTOR signaling pathway and polyploid giant cancer cells: (A)xa0The interplay between polyploidy, senescence and mTOR signaling (Pathway Figure Optical Character Recognition, )
PMC1955177__F3: BNIP3, IGF1, IGF1R, MTOR, UNK
  Cell death in the cardiovascular system (Pathway Figure Optical Character Recognition, )
PMC10844364__F1: CDK2, MLST8, PHF5A, TMOD3
  Main functions and metabolic origins of novel acylations (Pathway Figure Optical Character Recognition, )
PMC2270259__F3: CIT, MAL
  Central metabolism (Pathway Figure Optical Character Recognition, )
PMC10539319__F1: EPO, HEPH, RNF217
  Systemic iron sources and metabolism (Pathway Figure Optical Character Recognition, )
PMC10758606__F1: CD40, RELA, RELB
  NFKB signaling system in the generation of B-cell subsets: from germinal center B cells to memory B cells and plasma cells (Pathway Figure Optical Character Recognition, )
PMC10759256__F1: GCLC, GCLM, GSS
  DMMIC derivatization-assisted liquid chromatography-mass spectrometry method for metabolite profiling of the glutathione anabolic pathway in esophageal cancer tissues and cells (Pathway Figure Optical Character Recognition, )
PMC2690394__F2: GRB2, MDM2, PTEN
  Molecular targets of natural chemopreventive agents (Pathway Figure Optical Character Recognition, )
PMC11192764__F1: SMAD2, SMAD3, TGFBR1
  TGFB complex and TGFBR signaling pathways (Pathway Figure Optical Character Recognition, )
PMC10991915__F4: CIT, MAL, PDC, PEPC, RPE
  Physiological and transcriptome analysis elucidates the metabolic mechanism of versatile Porphyridium purpureum under nitrogen deprivation for exopolysaccharides accumulation (Pathway Figure Optical Character Recognition, )
PMC309045__F1: CRP, HP, HPR
  CRP-dependent (A) and CcpA-dependent (B) carbon catabolite repression pathways and the Ntr regulatory pathway (C) (Pathway Figure Optical Character Recognition, )
PMC2790850__F2: BRCA1, ERBB2, MYC, USP28
  Aberrant Myc expression causes mammary cancer (Pathway Figure Optical Character Recognition, )
PMC2409816__F1: B3GALT4, GAL, SAT2, ST8SIA1
  Schematic representation of the major pathways of ganglioside biosynthesis (Pathway Figure Optical Character Recognition, )
PMC2648546__F8: BAX, CDK2, MDM2
  A new feedback loop for p53 pathway (Pathway Figure Optical Character Recognition, )
PMC10531003__F2: CTNNB1, PLG, TRPC6
  Pathway from Acute Kidney Injury to Chronic Kidney Disease: Molecules Involved in Renal Fibrosis (Pathway Figure Optical Character Recognition, )
PMC10453169__F5: HHAT, SHH, SMO
  Hedgehog Signaling Pathway in Head and Neck Squamous Cell Carcinoma (Pathway Figure Optical Character Recognition, )
PMC2576041__F9: IRS1, MTOR, SI
  The role of the IGF-1/phosphatidylinositol 3-kinase (PI3K)/Akt pathway and atrogin-1 and MuRF-1 in SI-induced atrophy and in the amelioration of atrophy by high-load isometric contractions (Pathway Figure Optical Character Recognition, )
PMC10143456__F7: DKK1, LRP5, LRP6
  Dickkopf-1 Acts as a Profibrotic Mediator in Progressive Chronic Kidney Disease (Pathway Figure Optical Character Recognition, )
PMC2386284__F5: IGF1, IRS1, PAX8, RAC1
  The mechanism of retinoic acid stimulation of NIS expression by modifying signal transduction pathways in breast cancer and thyroid cells, based on the results of the inhibitor studies (Pathway Figure Optical Character Recognition, )
PMC3048459__F3: SMURF1, SMURF2, TF, TGFBR1
  TGFB Smad-dependent signaling pathway: TGFB exerts its effect by binding and activating type II receptor (TGFBR2) and then type I receptor (TGFBR1) (Pathway Figure Optical Character Recognition, )
PMC1176468__F9: ATF2, ATF3, RALGDS, SRC
  Crosstalk model of ATF3 and c-myc in serum induction (Pathway Figure Optical Character Recognition, )
PMC3076854__F2: ATMIN, COMP, EGF, TRA
  Global transcriptome analysis reveals CB1R-dependent, PHX-induced up-regulation of key cell-cycle proteins (Pathway Figure Optical Character Recognition, )
PMC11134594__F2: SMAD2, SMAD3, SMAD4
  TGFB signaling pathway: Integrins release TGFB by binding to LLC on ECM (Pathway Figure Optical Character Recognition, )
PMC2667932__F1: EGFR, PPM1A, RHO, SMAD2, SMAD3, SMAD4
  Model for TGFB1-induced PAI-1 expression (Pathway Figure Optical Character Recognition, )
PMC3247754__F3: NRG1, OTP, PDE12, TPK1, TSTD1
  Simplified view of the glucose sensing mechanisms in S (Pathway Figure Optical Character Recognition, )
PMC2577794__F1: ADAM10, EGF, EGFR, GRB2
  Uncovering cryptic genetic variation in C (Pathway Figure Optical Character Recognition, )
PMC10536099__F6: IFIT1, IFNLR1, IRF9, JAK1, OAS1, STAT1
  Interferon-λ Activates a Differential Response in Peripheral Neurons That Is Effective against Alpha Herpesvirus Infections (Pathway Figure Optical Character Recognition, )
PMC11311387__F4: ENTPD5, FUCA1, TIGAR
  Involvement of p53 in cell stress responses and glycosylation-related pathways and the relationship between p53 glycosylation and cancer progression (Pathway Figure Optical Character Recognition, )
PMC2342468__F1: PLN, RYR2, TNC
  Cardiac contraction, relaxation and rate by the endothelial nitric oxide synthase (eNOS): lessons from genetically modified mice (Pathway Figure Optical Character Recognition, )

Collection: PFOCR Pathway Figure Associations 2024
